Gene list: NCI-H2066
Species: Homo sapiens
Database: Harmonizome dataset COSMIC Cell Line Gene Mutation Profiles
Description: disease: small cell lung cancer; adenocar- cinoma; squamous cell carcinoma (Cell Line Ontology, CLO_0008044)
Set type: cell line
Association: gene-cell line associations by mutation of gene in cell line
Measurement: gene mutation by data aggregation

Genes (720):
A1CF, A2M, ABCA13, ABCA6, ABCB1, ABCB11, ABCG8, ACO2, ACOT11, ADAD1, ADAM2, ADAMTS12, ADAMTS14, ADAMTSL2, ADAMTSL3, ADGB, ADH1B, ADNP, ADRA2B, AGAP2, AGAP7P, AGBL2, AGXT, AHI1, AK7,
AKAP9, ALAS1, ALAS2, ALCAM, ALPL, AMBP, AMY1C, ANGPT4, ANGPTL3, ANKRD17, ANKRD18B, ANKRD30B, ANKS1B, APC2, ARFGEF1, ARHGEF5, ARNT, ASB3, ASPM, ATG2A, ATM, ATP1A4, ATP6V0A4, ATP7B, ATP8B3,
AUTS2, B3GALT6, BANP, BAZ2A, BCAP29, BEX5, BIRC8, BMS1, BNIP3, BRCA1, BRD10, BRWD3, BTD, BTG2, BTK, C1QTNF1, CA4, CACNA1C, CACNA1F, CACNA1I, CACNA2D3, CACNB3, CAMK2B, CAPN11, CBLB,
CCAR1, CCDC102B, CCDC144A, CCDC191, CCDC27, CCDC47, CD151, CD163, CD209, CD93, CDC14A, CDC23, CDC42BPA, CDH20, CDH8, CDK13, CDKAL1, CDYL, CEACAM8, CENPE, CENPF, CEP290, CEP68, CEP97, CES1,
CGAS, CHRM4, CLIC6, CLSTN2, CLTCL1, CMAS, CNGB1, CNOT6L, CNTN5, CNTNAP4, COL11A1, COL20A1, COL22A1, COL4A2, COL4A4, COL4A5, COL5A2, COL6A1, COL8A1, COL9A1, COL9A3, COPG1, COX7B2, CPA4, CPS1,
CPT1C, CPXCR1, CRACD, CRADD, CRHR2, CRNKL1, CSF1R, CSMD1, CSMD2, CSMD3, CSN2, CTBS, CTNND2, CUL7, CYP2J2, CYP2S1, DAB1, DAPK1, DBF4, DBT, DCAF4L2, DCC, DCDC1, DDX12P, DHRS2,
DHX38, DHX57, DLG2, DMD, DNAH1, DNAH10, DNAH17, DNAH2, DNAH8, DNAJB2, DNAJC13, DNAJC16, DNAJC3, DOCK11, DOCK4, DSCAML1, EGFLAM, EHBP1L1, EIF1AX, EIF3F, EMILIN3, EPB41L4A, EPRS1, ERGIC1, ETS2,
ETV3, EVI2B, EVPL, EYA1, F13A1, FAAH2, FAM135B, FAM13A, FAM153B, FAM184A, FAM47A, FAT3, FBLN1, FBXO17, FBXO44, FBXW10, FCMR, FCSK, FEM1A, FERMT1, FGD1, FHAD1, FLNC, FLT4, FN1,
FRMPD3, FRS3, FSCN2, FSHB, FUT6, FZD7, GABRR3, GALNS, GAPDHS, GARRE1, GAS6, GBP3, GCN1, GDF5-AS1, GDPD4, GFPT2, GIN1, GINM1, GJA3, GLI3, GLI4, GLIPR1L2, GLRA3, GLYATL2, GP2,
GPR155, GRIP1, GRM1, GSAP, GSTCD, GTF2E1, GUCY2C, H19, H3C2, HACE1, HCCS, HDAC4, HDLBP, HEPH, HHAT, HIP1, HIPK1, HLA-C, HMCN1, HMGB2, HMGCLL1, HMGN5, HNF1A, HOXB7, HRNR,
HSPA13, HYDIN, HYOU1, ICAM5, IDH3G, IDO2, IFITM10, IFNAR2, IFT88, IGSF9, IKZF2, IL12RB1, IL13RA1, IL6ST, IMPG1, INTS3, INTU, IPO5, IPO8, IQSEC3, IRF2BP1, IRS4, ISLR2, ITCH, ITGA8,
ITGAM, ITGBL1, JAK1, JAML, JPH2, JUND, KANK1, KCNH5, KCNH6, KCNH8, KCNJ13, KCNK10, KCNQ2, KDM3B, KDM4A, KDM4C, KDM5B, KDR, KHDRBS2, KIAA1210, KIAA1671, KIF18A, KIF1B, KIF26B, KIF3A,
KIF5B, KIFBP, KLF17, KLHDC7A, KLHL1, KMT2C, KMT2D, KRT20, KRT6A, KRT6C, KRT79, KRTAP27-1, KRTAP9-1, KY, L3MBTL3, LAIR2, LCE1D, LCE1F, LCMT2, LEMD3, LIFR, LMAN1, LMNB2, LONP1, LRBA,
LRCH2, LRP1B, LRRK2, LY9, LYG2, LYPD3, LYST, MACF1, MAGEB1, MAGEB17, MAGEC2, MAGEE1, MAGEE2, MAML2, MAP1LC3C, MAP3K21, MAP7D3, MARCHF4, MAS1L, MCF2, MDH2, MED12, MED23, METTL22, MGAT4B,
MGAT4C, MGAT5, MIB2, MID1, MLPH, MMRN1, MMS22L, MOV10, MRPL15, MRS2, MSL3, MSLN, MTCH1, MTOR, MUC16, MUC17, MUC19, MUC2, MUC4, MUCL3, MX2, MYH8, MYH9, MYL10, MYO19,
MYO9B, MYOC, MYOF, NAV3, NBN, NCAM2, NCKAP5L, NCOA1, NEB, NELL1, NEUROD6, NFIX, NFKB1, NHS, NLE1, NLGN4X, NLRP5, NLRP7, NLRX1, NOBOX, NOC2L, NPAS3, NPDC1, NPR1, NR1I3,
NR4A1, NSUN5P2, NUBP2, NUFIP2, NUP107, NXF3, NXPE4, OAS2, OBSCN, OCA2, OLFM4, OLFML2B, OPRD1, OR10J1, OR10S1, OR1B1, OR2M7, OR2T3, OR2T6, OR3A2, OR4D5, OR4N2, OR52E2, OR52H1, OR52K2,
OR52L1, OR52R1, OR5B12, OR5M8, OR5T2, OR6F1, OR6K3, OR8B8, OR8K1, OR8K5, OR9G1, ORMDL3, OSBPL5, OTUD4P1, P2RX3, P4HA3, PABPC4, PABPC5, PACS2, PANX3, PAPOLB, PAPPA2, PAQR9, PARD3, PAX7,
PCDH17, PCDH7, PCDH9, PCDHA3, PCDHB5, PCDHB6, PCK1, PCLO, PDZRN4, PELP1, PEX14, PGK1, PHKA1, PHKB, PIGR, PIK3C2B, PIK3R4, PITPNC1, PIWIL1, PLA2G15, PLCB3, PLD1, PLEKHG1, PLEKHH2, PLG,
PLIN4, PNPLA8, POLDIP3, POM121L2, POMT1, POMZP3, POTEA, PPEF2, PPFIA1, PPP1R12B, PPP1R3A, PPP1R3F, PPP1R9A, PQBP1, PRAMEF14, PRG2, PRKDC, PRKN, PRMT6, PRR5L, PRSS53, PSG1, PSG2, PSME4, PTGER3,
PTGIS, PTPN21, PTPRM, RAB11FIP3, RAB2B, RALBP1, RAMP3, RANBP17, RARS1, RBAK, RBM14, RBM26, RDM1, RECQL4, REPS2, RERGL, RET, RFC5, RGS17, RICTOR, RIPK4, RNF169, RORB, ROS1, RP1L1,
RPGR, RPS6KA2, RPS6KA6, RPS9, RREB1, RSPO2, RTL4, RTN3, RUNX1T1, RYR1, RYR2, SACS, SAMD11, SARS2, SATL1, SCAI, SCN1A, SCN5A, SDC2, SDK1, SEC13, SEMA4C, SEMA5B, SEPTIN11, SEPTIN4,
SERPINB4, SERPINI2, SETD1B, SEZ6L, SF3B2, SFXN4, SHROOM3, SI, SIGLEC6, SIGLEC8, SKIC3, SLC12A1, SLC12A5, SLC12A9, SLC14A1, SLC15A3, SLC17A6, SLC23A2, SLC24A3, SLC25A14, SLC26A7, SLC2A12, SLC30A8, SLC32A1, SLC39A11,
SLC4A8, SLC6A3, SLC6A5, SLC7A13, SLC9A4, SLC9A6, SLIT2, SLITRK6, SLK, SMARCA1, SMOX, SNX33, SORCS2, SORCS3, SPAG16, SPART, SPECC1, SPEG, SPIN3, SPOCK3, SPSB2, SPTBN2, SPTBN4, SRCAP, SRPK1,
SSUH2, SSX9P, ST6GALNAC5, ST8SIA4, STARD13, STK38L, STRIP1, SULT2A1, SV2C, SYCE2, SYNE1, SYNE2, SYNE3, SYNGAP1, TAAR1, TAB3, TADA2A, TAF1, TAOK1, TAPBP, TARBP1, TBC1D10C, TBC1D22B, TBC1D9B, TDRD6,
TEAD2, TEP1, TESMIN, TESPA1, TET2, THBS2, THOC2, THYN1, TIMM8A, TINAG, TLR7, TLX3, TMEM219, TMEM53, TMEM89, TMX2, TNR, TNRC6C, TNXB, TP53, TPCN1, TPST2, TRAF7, TRANK1, TRHDE,
TRIM22, TRIM48, TRIO, TRIQK, TRPC1, TRPS1, TRRAP, TSGA10, TTC6, TTF2, TTLL1, TTLL4, TTN, TULP3, UBE3D, UGT2A3, UGT2B10, UNC13C, UPF3A, USH2A, USP15, USP19, USP53, UTP20, UTRN,
VCAN, VIL1, VN1R2, VPS13B, VPS52, WAPL, WDR47, WDR64, WDR87, WIPF3, WRN, WWC3, XIRP2, XPO1, ZBTB24, ZC3H14, ZFHX4, ZFYVE26, ZIK1, ZKSCAN2, ZMIZ2, ZNF135, ZNF14, ZNF174, ZNF2,
ZNF208, ZNF250, ZNF253, ZNF281, ZNF329, ZNF341, ZNF451, ZNF484, ZNF492, ZNF525, ZNF532, ZNF541, ZNF683, ZNF790, ZNF799, ZNF8, ZNF804A, ZNF804B, ZPR1, ZSWIM8
